stem cell fate determination
Caenorhabditis elegans, Gene Ontology annotations

The process in which a cell becomes capable of differentiating autonomously into a stem cell regardless of its environment; upon determination, the cell fate cannot be reversed.

Identifier: GO:0048867
Parent terms: is a cell fate determination; part of stem cell fate commitment
Aspect: biological process
Evidence codes: IMP mutant phenotype

Genes annotated directly (1):
- lag-1 (Suppressor of hairless protein homolog): involved in, IMP PMID:32196486
